DGIdb Drug Targets 2026
Organism: Homo sapiens
Source: Harmonizome
Sets of proteins targeted by drugs by data aggregation

## GLYCOCHENODEOXYCHOLIC ACID
A bile acid glycine conjugate having 3alpha,7alpha-dihydroxy-5beta-cholan-24-oyl as the bile acid component. (Chemical Entities of Biological Interest Ontology, CHEBI_36274)
Genes: ABCB11

## KAVAIN
Genes: ALDH1A1, NFE2L2

## ZOLEDRONIC ACID
Genes: FDPS

## SCUTELLARIN
The glycosyloxyflavone which is the 7-O-glucuronide of scutellarein. (Chemical Entities of Biological Interest Ontology, CHEBI_61278)
Genes: SLCO2B1, ABCC1, ABCB1

## EXP3174
Genes: AGTR1

## TOLAZOLINE
Genes: ADRA1A, ADRA2B, ADRA2A, ADRA2C, DRD2

## LY2811376
Genes: BACE1

## UPIDOSIN
Genes: ADRA1B, ADRA1D, ADRA1A

## 2-ACETYLAMINOFLUORENE
Genes: NFE2L2, AR

## NOBILETIN
A flavonoid that has formula C21H22O8. (Chemical Entities of Biological Interest Ontology, CHEBI_7602)
Genes: TAS2R14, ABCG2, CYP3A4

## ALBUTENSIN A
Genes: C3AR1

## NIBR189
Genes: GPR183

## DIENOCHLOR
An organochlorine compound that has formula C10Cl10. (Chemical Entities of Biological Interest Ontology, CHEBI_81753)
Genes: THRB, APEX1, POLK, VDR

## IMD-0354
Genes: IKBKB, KDR, FLT3, POLK, ATAD5

## RT3
Genes: THRA, THRB, KAT2A, USP1, POLK, VDR

## 2-PICOLINIC ACID
Genes: L3MBTL1, BAZ2B, KDM4A, EHMT2

## ONONIN
Genes: BRCA1, NPC1, RAB9A, ATAD5, TP53

## CPD-1224
Genes: ALK

## DIVALPROEX SODIUM
Genes: ABAT, ALDH5A1

## TEMOCAPRIL HYDROCHLORIDE
Genes: ACE

## AZD3514
Genes: BRAF, AR

## GSK1070916
Genes: AURKC, AURKB, AURKA

## VIBEGRON
Genes: ADRB3

## CGP53353
Genes: PRKCB, MAPT, EHMT2

## OZ277
Genes: ATP2A1

## ACOTIAMIDE HYDROCHLORIDE
Genes: ACHE

## BAY-069
Genes: BCAT1, BCAT2

## CGI1746
Genes: BTK

## FLUOCINONIDE
Genes: PLA2G4A, NR3C1, AR

## TRANS-2-METHYLCROTONIC ACID
Genes: FFAR2

